Organism: Danio rerio
Source: Gene Ontology annotations
Aspect: molecular function
Evidence codes: IBA biological aspect of ancestor; IEA electronic annotation

Genes annotated directly (4):
- exo1: enables, IEA; IBA
- dclre1b (DNA cross-link repair 1B): enables, IBA
- dclre1a (DNA cross-link repair 1A (PSO2 homolog, S. cerevisiae)): enables, IBA
- dclre1c (DNA cross-link repair 1C, PSO2 homolog (S. cerevisiae)): enables, IBA

Further genes annotated to more specific terms (1):
exo5

GO term: 5'-3' DNA exonuclease activity
Catalysis of the sequential cleavage of mononucleotides from a free 5' terminus of a DNA molecule.
Identifier: GO:0035312
Synonyms: 5'-3' exodeoxyribonuclease activity
Parent terms: is a 5'-3' exonuclease activity; is a DNA exonuclease activity, producing 5'-phosphomonoesters
Child terms with annotated genes: single-stranded DNA 5'-3' DNA exonuclease activity (2)
